# agammaglobulinemia 8A

Organism: Xenopus laevis
Source: Alliance of Genome Resources disease annotations
Evidence codes: IEA electronic annotation

An agammaglobulinemia that has material basis in heterozygous dominant-negative mutation in the TCF3 gene on chromosome 19p13.

Associated genes (2):
- tcf3.L (transcription factor 3 L homeolog): implicated via orthology, IEA based on TCF3 (Hsa)
- tcf3.S (transcription factor 3 S homeolog): implicated via orthology, IEA based on TCF3 (Hsa)

Identifier: DOID:0081140
Synonyms: agammaglobulinemia 8A, autosomal dominant; agammaglobulinemia 8, autosomal dominant; agammaglobulinemia, autosomal dominant, due to TCF3 defect; AGM8A
Parent terms: is a autosomal dominant disease; is a Agammaglobulinemia 8
